JUN (Jun proto-oncogene, AP-1 transcription factor subunit) (part 7 of 11)
Homo sapiens, GTRD 20.06

Method: at least one ChIP-seq meta-cluster of the factor in the promoter, -1000 to +100 bp from the transcription start site

Bound genes, continued:
CAMK2A, RUBCN, ZNF367, AP004609.1, ENSG00000279940, SOX9, PHTF2, FARSB, RNU1-6P, FGF7, ZNF689, LOC124904544, ITGA9-AS1, GYG2, IFT57, OR10J2P, SLC6A8, TCERG1L, PSMA3, ENSG00000174325, KLHL11, YWHAZ, ZNF646, ADA2, PPP2R5A,
RN7SL606P, SNX12, ANKRD52, RNU4ATAC, KRT10, ZNF98, HP1BP3, ENSG00000275414, RPL36AP35, NAA35, MIR1183, TMEM86B, HSD17B7P2, ENSG00000253242, ECPAS, DCTN6, GTF2A2, RPS3P5, RN7SL546P, KRTAP19-5, MR1, OSBPL3, ENSG00000215154, DRAM1, TAF8,
ENSG00000245281, GJB4, RALBP1, AP001021.3, AC023509.3, PFN1, PKNOX1, AC092954.1, SPRED1, COMMD2, RNU5F-1, MINK1, CPXM2, TTC13, GPX5, MT-ATP8, ZKSCAN2, DPEP3, IQCF6, AC093916.1, ENSG00000267322, RPS29, RAB9B, KLHL42, AL049541.2,
AC005899.8, AC005695.2, C1orf52, MIR548AY, ENSG00000230104, CCR2, AC004702.1, OXA1L, POLR1A, ARIH2, PINK1-AS, ENSG00000213999, SNORD93, SPAST, AC004803.1, KIT, DMTF1, AL162274.2, COA3, NUDCD3, ENSG00000279758, GMDS, ROCK1P1, STAB1, ARID3B,
LINC02281, GAS6-DT, ZNF253, CLEC14A, AC104389.2, ADGRA3, PICK1, ATP6V1B1-AS1, B4GALT7, ARB2A, NRXN1, ENSG00000267144, RNU7-88P, NAA80, ENSG00000258964, HERPUD2, IRF4, KRTAP21-3, KIF17, ELOVL5, WDR17, ENSG00000204422, ENSG00000255054, SNX22, CD302,
KRTAP4-6, CSRP3, BRSK2, ENSG00000231236, AC010719.1, DTNBP1, ENSG00000229989, TMEM26, LINC01143, AC020558.1, POLR1F, CDKN2AIP, MST1R, AC010336.3, AC026770.1, AP005482.2, LOC105371129, SPTLC2, VAMP5, CLEC12A, ENSG00000264345, ENSG00000278953, TOX3, ADA, APEX2,
RNVU1-18, SIRT6, HGH1, DCAF7, CNN1, NSFL1C, CMAS, CEP126, KIF5B, SPPL2A, ENSG00000259899, RNY4P14, CES3, RIPK4, SAMHD1, PHF7, GIT2, LINC01893, ADAMTS9-AS1, ENSG00000278982, PIGG, DPPA2, ANKZF1, AGTPBP1, MIR1269B,
NTN3, TALDO1, MIR186, AC145423.2, PDZRN4, AGK-DT, NAMPT, TAB3, ANKRD19P, RNU6-992P, UPF3A, CD7, AL160291.1, DNAJC25, DNAJA4, CTSB, FAM120AOS, AC009974.1, NDRG2, AGO3, SNORD73B, CEP72, PLXNC1, STXBP5-AS1, BCAP31,
LPXN, LOC100419046, RN7SL222P, ENSG00000270729, DPF1, AVPI1, CYP4B1, IBA57, DNAJB5, DUSP10, ENSG00000224978, ENSG00000255326, MOCOS, ENSG00000270856, PRKD3, HHLA2, RNU7-90P, MYL9, MIR548Z, INHBB, GPRASP1, LOC105377134, UBE2E1, MOK, SMARCA2,
ARID3C, AC084864.1, COLGALT2, SLC7A5-AS1, ENSG00000231711, ENC1, CFAP65-AS1, ENSG00000280254, ADARB2, LINC00601, CBX3, MPHOSPH6, RPS13P6, SIRPG, ATP11A, PIK3R1, RGCC, LDLRAD4, TTYH1, GMPR, IL15RA, CALM1, ENSG00000228757, AP005202.1, AL157813.1,
AC073288.1, MSLNL, LINC03014, RAB9A, TRAF7, IL6R, FANK1, MTA1, ENSG00000260874, RN7SL88P, SKP2, EEF1AKMT2, RPS13, TSPAN5, PAQR9-AS1, RC3H1-DT, NDUFB9P1, VPS13D, ENSG00000262097, ANOS1, SPDEF, MYCBPAP, CARD14, CCDC38, SNORA80B,
LINC02984, CPE, EIF2D, IDNK, AC091045.1, PPTC7, ENSG00000242097, TLCD3A, LINC02681, ENSG00000235113, AC135782.3, RFXANK, AKAIN1, EEF1DP5, WDR45B, ENSG00000270177, MIR4533, LINC00385, TBL3, LOC124900319, CIAO1, PROM2, MMP1, MRPS18B, ENSG00000224556,
FAM86MP, AC010997.3, PDE8A, RAB30-DT, OPA1, RPS2P53, AP001437.1, AC009229.1, ARIH2OS, SEC11A, WFDC1, AC097639.1, PLBD1, ENSG00000258282, AL590133.1, BAHD1, USO1, EMC4, KCNJ4, FAM180A, AC010547.2, C1QTNF1-AS1, CCDC187, CLEC2D, AL023803.3,
NCBP2-AS1, MIR6731, TOM1, CRYM, SLC45A4, BKGD, LOC124900541, SF3B3, MIR3668, HLX-AS1, ZBED2, AC140725.1, ARHGAP33, MIR887, B3GNT2, LLGL1, L3MBTL4, ENSG00000241539, DHRS1, TM4SF19-AS1, BABAM1, CACNG6, LOC101929413, TMTC2, SEC16A,
C1orf167, IFITM1, CCNB2, AC068473.5, RTKN, GRK1, AC103808.5, ENSG00000269693, AL050327.1, AC019193.2, RIMS1, RPS15AP24, CDK6, BUB3, ENSG00000250332, DCTN5, ENSG00000257275, AC099343.2, BBS7, BTF3P14, ENSG00000272916, GLRX2, NR1H3, KRTAP5-AS1, ENSG00000258311,
RRAGD, ENSG00000247735, ADAMTSL3, KDM7A, G6PD, SNTB1, ITM2A, MIR4477A, MINDY4, ENSG00000253535, IFITM3, ENSG00000236165, MRPS11, ENSG00000249746, XIAP, AC108463.3, ENSG00000213438, ENSG00000237892, C12orf76, AC009163.6, ENSG00000253695, AC009061.1, FAM117A, SNORD3H, CTSD,
ENSG00000229486, TM7SF3, GTF3A, ENSG00000275756, ENSG00000258959, ZNF597, EMC9, TRBJ1-1, NPPB, MFHAS1, LOC107985101, ARID5B, PTBP2, AL109945.1, CFAP144, ENSG00000203435, WIPF1, CYP20A1, ENSG00000215067, ENSG00000279304, ENSG00000278949, ENSG00000259251, RPL32P3, ENSG00000280987, FBXW8,
C22orf15, AC092069.1, RN7SL82P, ENSG00000126861, NT5C3B, AC099681.2, NEK5, SPATA2L, BMPER, GYPC, ENSG00000259372, NUF2, EDEM1, LINC00471, LOC100288637, ANKRD37, OLIG1, ENSG00000144455, LOC124904695, UVRAG, CCDC90B, WDR89, AC117383.1, AP5M1, AC011601.1,
HSD17B1-AS1, ENSG00000229291, LOC124904522, CCSER1, ENSG00000234076, AC135050.5, ENSG00000283196, AC018766.1, AK7, RNU6-193P, AC010320.4, PARP6, DPP10, L3MBTL4-AS1, PAXBP1-AS1, AC003681.1, ZSCAN29, RSPH1, OR9G1, PRAF2, ENSG00000262633, PCGF3-AS1, LRP3, JUN, LINC01864,
PRDM1, IGHVII-60-1, ULBP1, LY6G6C, CCNG2, MAPK4, FABP3, AL354694.1, TMEM186, UGT1A7, SNORA69, PPAT, LINC02735, AC002456.1, SLC14A2, THNSL2, SPART-AS1, MACROD1, RPL27P4, RAET1E-AS1, DHX15, RPL5P14, ENSG00000261458, NPHP4, AL162258.2,
IFIH1, YWHAE, AC144450.1, TARS3, AC073575.2, MAZ, GPR158, AC023794.6, ABHD12, ABHD8, AC064801.1, ENSG00000257531, CFAP20, AC011479.2, RAB38, ATF5, GRIA2, ENSG00000266373, ZNF829, CSTBP1, SLIRP-OT1, RUNDC3B, BAG3, NELFB, RPL34P1,
AJ003147.1, ENSG00000214439, ZNF665, ALKAL2, MIR3166, UBE2L6, LONP1, FKBPL, RFT1, LOC101928008, PTF1A, DHX8, FAM131B-AS2, MIR3926-2, TYW3, CALR, DDX52, GTPBP6, LINC01933, RSPH3, MYCBP, ENSG00000224459, AL512488.1, LOC101928708, GLP1R,
PHB1P9, MT-TR, TRAV8-6, RN7SKP114, NEK4, AC103996.3, PSENEN, CCL4L2, EXOSC2, ST3GAL6, ENSG00000243491, AKTIP, KLHL8, NLRP7, AC006460.1, UQCC2, ENSG00000228067, TRAPPC6A, SNX2, ACOT12, SAMD9, B3GNT8, POU6F1, ENSG00000230322, GPR160,
ZNF618, MIR6833, ENSG00000271707, CCDC174, LOC105370792, POP7, LINC02135, ICA1, IGHD4-11, MLH1, AAR2, DLX2, ENSG00000233033, CLECL1P, CMPK1P2, EMID1, ABHD14A, TPH2, MIRLET7G, RAPGEF2, TRIM15, NME4, AC111170.2, AP001922.3, ABCA11P,
EPS15-AS1, RABGAP1L-AS1, TK1, ENSG00000219608, LMAN1L, TRBJ2-2, CELSR3, ZNF512, MIR4296, ENSG00000225422, AP001178.1, DCTN3, TINF2, L1CAM-AS1, PTGER1, ENSG00000269054, SEC22C, DOCK9, ENSG00000281855, CSAG4, RPS7P3, TRIP6, ENSG00000229336, ACAD8, KC877392.1,
ENSG00000279183, RASA2-IT1, CCDC142, NENF, AC078850.2, KCNH6, AC133634.1, RCVRN, GABPB1, TSTD2, ENSG00000277602, ARL5AP3, LOC124900349, KIR3DP1, ENSG00000239332, EDRF1-DT, NDUFB9, SP3, SYT11, ATP8A2, ENSG00000263709, ENSG00000281873, NSMF, ABHD13, LDLRAD4-AS3,
RPL23AP43, LINC02716, NCAPH2, LINC02880, ERGIC1, CSKMT, MARCHF7, MIR7973-1, ENSG00000215878, AP000350.5, FAM89B, AC016831.5, AC017015.2, ENSG00000279001, TBC1D20, DTX3L, SYT10, SENP6, ENSG00000277072, HMGN1P19, MIR6819, AL031668.1, SUGT1P3, ENSG00000254638, LTC4S,
CTSV, PSMA7, SSC5D, AL445471.2, AP003396.3, RNF123, STX11, CYB5R2, SKP1, COP1, BBC3, ATOH1, ENSG00000249028, MIR9-3HG, NCAPG2, ERAL1, ENSG00000228259, ENSG00000203709, AC106028.5, LINC02072, RLIM, ENSG00000229386, ARHGEF17-AS1, RNF149, CILK1,
SLC12A3, MAP2, FOXO1, ADRA2B, ENSG00000233705, RNU6-945P, LOC100420647, DLGAP1-AS6, TRIM68, C16orf95, ENSG00000188086, TTC14, HS3ST2, ENSG00000182625, ENSG00000230617, HOMER2, YIF1B, MPV17, MT-TK, GRK4, BNIP3P38, LOC124903031, GOLGA5, LOC124900362, AC090260.1,
SMIM31, TLR10, CD99, AL355102.5, UTP6, LOC124902824, ENSG00000261730, TACR1-AS1, ITGA9, ZNF750, GZMOP, ENSG00000234967, LOC101927495, HM13-AS1, CAGE1, FRG1-DT, GPATCH2L, AL590666.1, AC062032.1, VIRMA, RBMS1, ADARB2-AS1, ENSG00000283253, PNPLA7, RPS19BP1,
AL031705.1, HSD17B3, FKBP9P1, ENSG00000271499, SLC35A1, FBXL18, FBXL16, TANGO2, MIR199B, ENSG00000259637, MEF2D, ENSG00000264834, ENSG00000232504, SNORD69, HAUS5, GANAB, PRR14L, CTXND1, ENSG00000279993, RETSAT, AC010761.1, LOC124907878, INSL5, ZNF587B, CDC42BPA,
AC002401.4, MIR155HG, ENSG00000223419, CTNNA1-AS1, AL109976.1, POC5, GDA, VPS37C, SNORA71D, LINC02889, COL19A1, ACADVL, CDV3, HLA-DPA1, RASL10B, ENSG00000141979, SLC5A4-AS1, LUC7L, ELP5, AC020765.2, ENSG00000226856, AC068790.6, ANKRD1, AC007463.1, STEEP1,
SQLE, CUL4A, SCAT2, SPTB, RNA5SP420, CHMP2A, POFUT3, AC137630.2, POLR3GL, AC005154.4, EGFLAM-AS5, LMO7-AS1, RUSF1-DT, ENSG00000268744, ENSG00000280717, DPPA3P10, C6orf132, TOX-DT, ENSG00000271264, RPL7P30, RPL27P3, LRRFIP1, MIR3935, SOX18, HJV,
RAD9B, LOC100507053, CTAGE16P, CAV2, MYRF-AS1, MTIF2, PIK3R6, ENSG00000272057, SYCP3, LOC105372705, TEX12, TRIM26, HTATSF1, U7, ZCRB1, LRRC23, EEF1B2P6, MAFG-AS1, ENSG00000230492, PSIP1, SNORA74C-1, TRAJ14, IL12B, ENSG00000170919, AC005972.3,
EXO5, AC013652.2, INPP5D, HCN3, RUNDC1, ZNF85, ENSG00000226072, TRGV3, ENSG00000267185, ADGRF5, ENSG00000263963, ZNF266, RTL8B, ENSG00000204791, AL031772.1, RPL34P5, AP003354.2, PELO, TPTEP1, WDR5B-DT, AL353708.1, AC011498.1, ENSG00000258253, PYDC1, ENSG00000231187,
DSCC1, DMRT3, ARHGAP31-AS1, RASSF8-AS1, ENSG00000255533, DHX40P1, CCDC125, ENSG00000231741, RN7SL653P, AC024451.4, AC093627.1, SFTPC, AP001107.4, ZNRD2, ENSG00000240006, ENSG00000267737, SNAPIN, TRAF3IP2, AC025810.1, PRPSAP1, ENSG00000218483, DBF4B, RBM12, DDX11L17, CCDC140,
ZNF568, ARID1B, RP1L1, SYCP2L, STAC3, ENSG00000105988, ENSG00000259265, ENSG00000250048, ENSG00000214883, STK10, Z97198.1, LINC02175, ENSG00000228512, HYPK, FOXA2, ENSG00000235058, ALG9, ENSG00000278102, AC003092.1, AC107373.2, ZBTB24-DT, SLC10A4, GUK1, BAZ1B, SLFN13,
RPL5P7, RORC, PSMB8-AS1, SPEM1, TFAP2A, MIR96, USH1C, EOLA1-DT, MIR4317, CDK9, AL023881.1, AC106870.1, ENSG00000259657, DDX43, ENSG00000242850, PTPRB, NDUFAF1, TMEM109, RN7SKP12, PRDX5, ENSG00000266929, KCNQ4, SMOX, KXD1, DDERMMAL,
LINC02395, ETFA, ENSG00000216811, LINC02611, SNORD45A, RN7SL387P, AL161640.1, ENSG00000251003, P4HA3, TMOD2, MLKL, REP15, AC084398.2, MCPH1-DT, ENSG00000275386, AC055717.2, NRAV, AC079031.2, SMYD3-AS1, ENSG00000166984, RNA5SP41, TASP1, ODF2, AC127496.5, ENSG00000258892,
ENSG00000216352, NTRK2, ENSG00000261423, ENSG00000279957, RN7SL748P, IFNA2, AP005131.4, LINC02408, ENSG00000227532, WDR49, THRA, TRBV5-4, RAMP2, AC002553.1, TLE1, EEF2KMT, PRKD2, RNU6-1031P, TBL1XR1, LRCOL1, WDR36, VPREB3, EXOC4, RN7SL267P, TOMM40,
RNU6-564P, ZNF880, IGFBP3, OTULIN-DT, RHBDL2, FAM180B, SPEM2, LRIG3, ENSG00000264772, IGSF10, ATP10B, LOC105376060, NCAPD2, AC104623.1, BMP2K, AP000462.1, MT-TE, WDR27, AC090948.2, KRT18P35, COL6A4P1, ENSG00000258674, PCP4L1, MGAT1, ENSG00000239445,
MAP2K4P1, PRPS1, SH3PXD2A-AS1, GNAS, ENSG00000255339, ENSG00000279590, ABCC10, AL034548.1, DCAF8-DT, ENSG00000260249, HOXA9, FTLP19, AP1M2, ENSG00000217746, PIN4, LINC01770, TGFBR3, ENSG00000255027, BARX2, SNRPD3, ENSG00000152926, LRRC32-AS1, SCN1A, SDK2, ENSG00000259609,
ZNF503, AC010980.1, ENSG00000279689, ZNF610, VPS33B, TNNI3K, MTNR1A, CFAP300, RPL15, BAG5, LCT, ENSG00000248846, CUX1, L3MBTL3, ENSG00000259481, RABGAP1, ENSG00000279836, SFI1, MIR4500HG, TM4SF18, AC009055.2, LINC02868, ENSG00000258086, CA13, ENSG00000280132,
ENSG00000223946, ENSG00000243974, AMPH, RIMS4, LINC01915, CRYL1, LINC01399, ENSG00000249359, AC135050.1, SUOX, CLIC4, LINC01613, AC004908.3, ENSG00000254828, RALGAPB, AP006287.2, MTND4P24, OCLM, PPP1R16A, AP005210.1, TMA7, LIX1, CATIP-AS1, C2orf68, GNAI3,
EN2-DT, UMPS, ENSG00000220804, METTL5P1, AC009509.2, AC011352.3, ENSG00000279266, MLLT6, COPRS, RNU2-2, XKR9, BCAS3, NR2C2, ENSG00000226212, ZNF337-AS1, CUEDC1, AC018648.1, LINC01564, DENND4A, THUMPD2, IL17C, SYTL5, GATA6-AS1, GABRA5, GARIN5A,
COX6A1, TMEM114, RNU6-358P, ENSG00000246898, DOCK8, ENSG00000267261, ENSG00000259784, DTWD2, ENSG00000247699, ANAPC15, COQ7, PDHB, CLTB, ENSG00000274717, D2HGDH, ENSG00000279343, C16orf54, TGFB1, ZNF600, DENND11, BCYRN1, SIDT1, KLHL6, LINC02321, SLEAR,
ENSG00000229010, NMD3, FYRD1, COL4A6, ENSG00000257129, ENSG00000202360, STX7, DYNC2I1, ENSG00000215367, ATF1, ENSG00000219993, LIN9, MAN2C1, PIKFYVE, DUSP16, GDNF, PRSS35, MS4A8, ENSG00000241035, AL161772.1, RPL21P42, ENSG00000273137, GABRB1, GRINA, AC004542.2,
AGPS-DT, RBM14, CFAP65, ENSG00000233723, GTPBP1, CLHC1, FUNDC1, TMEM200A, KMT2D, NSMCE3, CAMLG, SNORD114-1, CYP2T1P, HMGB1P17, ENSG00000237194, RAPGEF3, GCC1, AL117378.2, ENSG00000254733, FGF13, ENSG00000226032, SLC17A6-DT, GSTO2, RPS15AP4, ENSG00000236591,
RNU2-4P, AKAP11, ACOX3, LOC124904580, DUSP11, TOMM20, MCRS1, POGLUT2, SPARC, TAF11L14, TLR6, ENSG00000279660, ANAPC1, AC073263.1, PRKAR1B, GKAP1, HDAC2, LINC02532, NAALAD2, CORO7, ENSG00000232200, ABHD11, HEATR5B, PTPRJ, RNU6-509P,
DNAH9, ENSG00000269107, TESPA1, AKT2, APLP1, LINC02412, AC099811.1, CFAP36, MEA1, NDUFS6, NARF-AS2, AC102941.1, AQP12A, UBXN11, SLC24A2, CAB39L, MCPH1, DLGAP3, CPNE9, MIR4727, ZNF830, SHISA5, ENSG00000259084, GALNT4, AC018653.3,
RPL22P19, ZNF682, SEPTIN3, AC137936.1, ENSG00000159216, SLC39A7, ENSG00000231154, PRRT3-AS1, IGLV4-69, LINC02159, FSTL5, ENSG00000230911, GPR61, EXOC3L1, COCH, ENSG00000282836, ENSG00000260123, NEFL, ENSG00000226048, HEMGN, LSR, RNU6-221P, CCDC197, UBQLN2, ENSG00000233491,
MTMR12, RBM48, ENSG00000216624, AC242426.2, POLL, TGFBI, SMARCD1, SIL1, CSMD2, RPS20P9, DCAF8, AC009560.1, SLC25A36, SH3D19, AC018511.2, ENSG00000228288, ENSG00000250507, ENSG00000232559, IL20RA, AL353581.1, GPRIN2, SLAIN1, ENSG00000283411, ENSG00000280359, LAD1,
ENSG00000237021, ENSG00000266933, ENSG00000256825, MMD, CEP76, ZNF527, MIR6832, RPL19P14, ENSG00000269939, ENSG00000259171, SLCO2A1, CIAO2B, PYROXD2, AL021408.1, ENSG00000213536, GATA4, PPP1R3E, DOCK7, AP000915.1, HELLS, ENSG00000224448, ENSG00000249774, CPEB3, QRICH1, PHKA1,
MIR1245B, OSGEP, SNORA72, CLDN1, PPP1R26-AS1, CEP15, AC013726.1, PIK3C3, RNF5, VPS26CP1, TRIO, HDAC6, AL354824.1, ENSG00000282278, ENSG00000277040, ATG16L1, ARRDC1, NBEAL1, ENSG00000278572, ENSG00000280351, CCDC33-AS1, ENSG00000257545, ZSWIM8, CABLES1, ENSG00000260490,
SLC19A2, CORO1B, INKA1, PRDX1, EIF3EP3, KCNIP1, ENSG00000278997, ENSG00000233236, CAVIN1, ENSG00000270299, ALAS1, AHRR, ZNF181, ENSG00000258446, RPL7P12, MYL2, C19orf44, BRF2, NDUFAB1, C12orf57, IFIT5, NUP43, LNCARSR, TNFSF14, CAPN6,
ENSG00000279473, ENSG00000263798, RPL21P57, INO80, AC074212.1, SLC10A6, LOC124906892, DFFB, PDE7B-AS1, AP001189.5, HUNK, LINC01607, SLC2A1, MAEL, ENSG00000279430, MIR4308, MIR4309, CIMIP4, AC012055.1, ZNF16, MT-ND6, RNU6-1236P, PRKAR1B-AS2, ENSG00000272721, DPH2,
ENSG00000259317, RAD51AP2, IVD, AC005392.3, ARMC9, LCAT, MORC4, AL360181.1, MAPKBP1, ZNRF3, ENSG00000216412, RPS10-NUDT3, ALDH18A1, ENSG00000223509, LOLI1, DHPS, RBM12B-AS1, MTND5P32, RNU6-876P, RADIL, AGAP2, SRMS, LRP4, ERCC4, MANF,
Z98884.1, AC067750.1, CACNA2D4, ENSG00000259577, ZC3H12C, AC012442.2, ENSG00000233487, ASNSD1, RNF138, ENSG00000226604, AC245014.3, PSMC6, AC245052.1, PUS10, ENSG00000253455, AC007493.2, SCNN1D, AC008060.2, ENSG00000253666, LOC729732, AC114341.1, HMCN2, RTN4R, ENSG00000219807, FOSL1,
ETFDH, ENSG00000279123, STMN1, LINC02848, SZT2-AS1, AC008525.2, CLCF1, PSMD4, DVL2, ENSG00000256966, BARX1-DT, ENSG00000188223, TTC24, ENSG00000272645, GHRH, SLC35E3, MIR1205, AL020994.1, AGT, VGLL4, PMS2, TGDS, NKPD1, AL133260.2, LINC02958,
SAXO4, CIPC, TFF1, TTC14-DT, AL031775.2, SNHG7, ROPN1L, TFAP2C, ITGB1BP2, HPS3, ENSG00000242366, ENSG00000259826, LIPT2, WTIP, HS3ST3B1, AP005131.2, ENSG00000228175, ILDR1, ENSG00000282827, ZNF556, AC132872.1, DCXR, SCN9A, ZFYVE9, DYNLT2,
MRPS18C, RPL7P60, P2RX1, BCL9, AC083880.1, ENSG00000205414, ANKRD36B, LINC00466, PROCA1, RASSF4, CDC16, MPC1, ZNF273, AL133372.2, ADORA3, B3GAT3, P2RX7, RBM27, LOC105369165, RNU6-26P, RNF224, RFKP3, PSMD3, RNU6-450P, HPGDS,
KASH5, TMPPE, BX470209.1, ENSG00000260735, WDR5B, ENSG00000279673, RNU6-171P, CARNMT1, DENND2C, LOC105373418, NEK1, MAP1A, HMGN2, PLS3-AS1, ENSG00000266718, TAMM41, TBC1D30, GABRR1, FOXA3, ENSG00000250767, ENOX2, FAM217B, ENSG00000265888, ENSG00000267778, ENSG00000237259,
SLC38A9, NKTR, PROSER3, RANBP2, SLC25A23, ENSG00000261575, TFF3, EPS8L2, RNU6-463P, MUC3A, ENSG00000215006, POLK, PPP2R3C, MMP24OS, CGB2, MEOX1, LDLRAD4-AS1, RIF1, AC026780.1, ENSG00000183055, FAM151B, AC005277.1, ZNF136, TMPO-AS1, MYL6,
EYS, MIR4739, CNTNAP3, WDR11, CEP128, PDCD10, AC027277.2, CDYL, ENSG00000270761, CT45A1, ZACN, MOB1A, COQ9, ENSG00000250522, TMC2, MIR4435-1, GINS1, AC021242.3, GCH1, GSDMD, EML1, ALKBH7, C6orf118, ENSG00000277438, RPL10P2,
SMDT1, C1orf50, HMX3, PPM1E, PHACTR4, LOC124904535, ANK3, PCED1B-AS1, ENSG00000271423, ENSG00000259215, RNU6-1220P, COX6B1, GAN, ENSG00000231513, ELMO2P1, TMEM144, TMEM74B, CHD6, ACLY, MIR3918, GOT1, SLC1A4, OR7M1P, CASP2, ENPP5,
PTCH1, ZNF398, AC254629.1, LOC124903422, NFS1, RPH3A, SKIC2, TUT4, GRIA3, NLRP10, FBXL4, RILPL2, PGF, MTCO3P12, ENSG00000262352, LMNTD1, RMST, POLR2J3-UPK3BL2, RNA5SP395, WASF3, MKX, ENSG00000255606, GADL1, APC, KLHL28,
RHCE, AC009102.1, AL161785.3, FAM87B, BATF3, TSC22D3, NMRK1, SDHAF4, MIOX, RGMA, PEX19, JAM3, ENSG00000213690, ZDHHC20P2, BNIP3P37, ENSG00000279791, KTN1, ENSG00000278865, DNAJA4-DT, RPL21P25, TUBD1, ENSG00000240790, AL139161.1, OTUD6B, ENSG00000227755,
RCC1, ENSG00000255045, AC009134.1, DEFB135, TPSD1, ANKS3, RNF207, MRPL34, AL592146.1, AC108134.2, RBM33, ENSG00000259068, ENSG00000254719, ENSG00000258569, H2AC16, CHL1, TMEM134, ENSG00000227709, AL023284.4, EFHC2, RN7SL632P, CDH23-AS1, RNF139, RCC2, TEF,
AC006116.10, ENSG00000276470, FUCA1, SLC9D1, GAB2, TEX261, AC093904.1, SNORD50B, TPM3P9, SPRTN, DIS3, SNORA70J, LOC124900243, ENSG00000269014, OR2G1P, SSX2IP, ENSG00000249330, P4HA3-AS1, JAK1, F11, KRT38, AL133343.1, LINC00294, LOC124902828, SH3BGR,
MIR4520-2, VSTM1, MYORG, UXS1, ZNF611, ADD3-AS1, FBXO4, AC131094.1, TFRC, NIPBL, USPL1, GINS4, ITGA5, PODXL, GPR85, GRIP1, TDRG1, SLX9, LOC105379109, ENSG00000231827, C19orf12, ENSG00000226840, AL356481.3, ICAM4-AS1, Z99774.1,
OTOP2, JPH4, ENSG00000226641, ENSG00000281808, CACNA1C-IT2, CAPN5, TEX48, NDUFAF3, FLT4, MKRN1, XAF1, ZSCAN16-AS1, LOC101929698, TIMP1, ELOF1, AC112176.1, ENSG00000270069, LINC01016, IL18RAP, PCDHGB7, ZNF614, ENSG00000225173, SH2D5, RNA5SP442, MC3R,
ZNF221, RNU6-1105P, TMED6, ENSG00000260281, MTAP, ENSG00000279068, AC123595.2, MDN1, AC104695.3, IDUA, AL391834.2, LINC00506, ENSG00000260159, ERH, ENSG00000248531, MAPKAPK3, ZAR1L, ENSG00000213228, RNA5SP270, FMNL3, ZNF391, ENSG00000267348, GRK5-AS1, TMEM232, ASXL2,
ENSG00000132204, MALRD1, AC004771.4, AP000915.2, OR4K17, CCDC200, NR3C2, LINC03065, SLAMF9, ZNF875, PMS2P1, APBB1IP, MED20, LRRC75B, DISP2, SNORD14E, TBX6, ENSG00000283228, ENSG00000238287, RNA5SP430, ENSG00000267001, AC008438.2, SF3A2, B4GALT4, BAK1,
ENSG00000237705, RNF19A, RGS16, ENSG00000225975, ENSG00000223984, LAMP5, DHCR7-DT, GPR68, SNHG26, NCOA7, FAM32A, ARSJ, KIF26B-AS1, ENSG00000226652, SPAM1, NUP62, MTCO1P43, AC073325.1, LOC124900562, GNB1L, PAN3, TARS1, AC144836.1, SNRNP70, CACNA2D3-AS1,
ESCO2, ENSG00000259425, EIF2S3, OR2AH1P, RPL24P7, SNORD14, CHEK1, FPR2, NEU3, CSNK2B, TRIM38, LINC01278, SLC25A40, ZNF428, RAB43, TRIM64C, LNCTAM34A, LINC01550, ENSG00000281490, AC053503.5, AL049794.2, AC100781.1, DIAPH3-AS1, ENSG00000280159, AP001432.1,
ZNF692-DT, MICOS13, AC073508.3, AF106564.1, MIR298, LOC105372295, DES, RMRP, MIR199A1, ALOX12, AL023806.1, GTF3C3, SMPDL3B, LOC100310782, SMUG1-AS1, ENSG00000283057, RPS2P49, TCN1, ENSG00000271192, MANEA-DT, MT1A, RCN3, MED23, LUARIS, TMEM39B,
EHMT1, CSF2RA, ENSG00000235813, ATF3, LOC400622, SLC45A1, TFDP2, MFSD2B, NBN, ENSG00000120709, MRPS6, LOC100420845, PARN, ENSG00000225760, INAVA, LINC01823, GPRC5D-AS1, EBLN3P, ENSG00000269921, ATP7A, PDCD6IP, PMFBP1, RTCB, EVI2B, AADAC,
OSBPL1A, CCDC137, MTCO1P20, AC111149.2, ENSG00000239408, FGFBP2, RNA5SP92, PTGS1, TXNRD3, CXCL3, ZNF490, RHOT2, SCYL2, ATXN1, PCSK1N, ZMYND15, KRT33B, NAP1L3, OR10S1, NCF2, SKA2, AC002480.4, CCDC107, PROSER2, AC124045.1,
FHL1P1, DNAJA2-DT, AC097641.2, RHPN2, CCDC7, COXFA4, NHLRC1, PPOX, TAL1, EIF2B1, OSTF1, LOC101928924, RN7SKP241, P3H2, JARID2-AS1, TBC1D9, ENSG00000238156, DHX30, ZNF833P, ENSG00000230658, CLVS1, WBP2NL, ENSG00000230570, XYLT1, NPW,
RPL7P25, BCAP29, AL731571.1, MAN2B1, AP005120.1, ST6GAL2, AC012409.1, C16orf46-AS1, ENSG00000196085, FAM184A, AC073333.1, H2AJ, ENSG00000278050, LOC105371762, AL512413.1, AKNAD1, RBMS2, URAHP, TCF21, TRIP11, C1RL-AS1, LINC01787, RTCA, RBMS3-AS2, CEP162,
AC015726.1, AP005432.2, AL133353.1, HJURP, MIR3613, HAPLN2, ENSG00000226933, AC067852.3, ENSG00000224134, ENSG00000260005, MKI67, RNF121, PABIR1, RPE, RPL7AP26, RARA, RUFY1-AS1, ENO3, ABCA10, ENSG00000255144, ENSG00000235159, ARMC12, TBC1D5, BCS1L, F3,
AL606468.1, AC008608.2, LINC01446, C4orf54, SOCS1, SNCAIP, RNU6-842P, RPL37P20, CYP46A1, ZNF30, KRIT1, ENSG00000258777, AC108693.2, ALG1L2, C11orf24, PRTFDC1, AC015849.2, NBR1, MOSPD3, VPS9D1-AS1, DDX39B, SMC2, BPIFC, ENSG00000213297, RPL9P22,
NFKBIE, EIF3F, MUC12, NDRG1, AC010082.1, POGLUT1, RP2, ENSG00000244627, TAF1L, HMGA2, CYB5R1, RN7SKP233, Z97205.1, LOC613206, ORC1, CYP2W1, AC020656.2, ANKRD11-AS2, ABCA7, MDGA1, RNU6ATAC11P, RUSF1, WFDC2, AC021188.1, NOP56,
SLC39A13, ENSG00000272752, CNNM4, H2BC7, RNU6-363P, LRRIQ3, IL2RB, CYB5D1, MPDZ, SH2D4B, FAM170B, TRAV13-2, LINC00707, RNA5SP496, MKLN1, RNY1P10, MIR4279, LOC105370532, ENPP2, AC009951.5, AP001025.1, ARHGEF10L, LRP4-AS1, JAG2, ACSL6,
SCRN3, CLEC4GP1, ENSG00000279599, GRIP2, LINC01925, CAPS, IRF2BPL, STYXL2, TRPM1, ZNF791, ENSG00000228348, TBATA, MRPS31, MIR6806, CHEK2, ENSG00000215464, TTC32, CPEB1, OR4C1P, AC004542.1, AC127522.1, ANP32B, ENSG00000278382, TNC, RPLP0P12,
RAB11FIP4, HSPB9, AC005096.1, AIDA, ABCC8, SLC2A8, LOC124906002, LRBA, RCBTB1, BAZ2B, NOX4, C1orf174, ENSG00000206417, AC099786.1, LOC124905119, ABCG4, LOC101929536, MET, LINC01686, FTX, ENSG00000271380, NMT1, SNORA63C, FGD2, BCO1,
ENSG00000259774, MIR6735, SNORD70B, UBE2Q2P1, FGF22, AP005482.3, RPS14P6, LOC401703, ESCO1, SDS, TLDC2, LILRB4, HSD11B1-AS1, WDR13, GPR55, ASXL1, AC009133.2, DMBX1, INTS7, PPP2R5CP, OTUD1, ENSG00000223653, AC006159.1, MID1, CCDC42,
TRNP1, ATP2A1-AS1, ENSG00000238110, ENSG00000225762, AP001046.1, DNAL1, ENSG00000232848, TBC1D15, MIR4730, RNA5SP456, NPR3, CACNA2D1, ANK1, KCNJ5-AS1, INPP5F, SH2D3A, HIRIP3, LINC00958, ENSG00000267173, ENSG00000235010, MAGOH-DT, AC093248.1, RALYL, ARHGAP9, FNBP1L,
ENSG00000223476, MYO1C, MT-ATP6, ENSG00000276087, ENSG00000254799, AP001005.3, ENSG00000260455, SPTBN4, TAF3, ENSG00000279143, TCAP, RNU6-1231P, C6orf52, ERO1B, RPS15AP29, TLL2, LRP2BP-AS1, TCF24, ENSG00000265614, MYO1G, ENSG00000280028, GRSF1, MT-TF, CYB5R5, LINC00943,
CNP, STX5-DT, VPS29, AKAP1, ENSG00000258493, LINC01943, ZNF699, ATP6AP1, PKD2L2, ENSG00000231840, OR7E59P, GOLGA8A, KPNA3, CDH17, FAM241B, EIF1, ENSG00000226007, ASPHD1, DNASE1L3, AC084030.1, ENSG00000278334, CCND1, AC027796.5, AC113361.1, ENSG00000223403,
EPGN, CHKB-DT, IGFBP7-AS1, CYYR1-AS1, EME2, LACTB2-AS1, GNG4, MIR4999, ADGRF3, KDR, CCL17, LL0XNC01-250H12.3, RYR3-DT, NDOR1, LUC7L2, BLTP3A, SESN3, AL161431.1, GLI3, FARSA-AS1, E2F3, AC090023.2, EPB41L2, ENSG00000279384, GDF6,
ENSG00000283263, AC099066.1, ZNF777, ENSG00000213592, SAXO6, PKHD1, MIR548C, CCDC86, YBX1, TRAJ19, ENSG00000266448, ENSG00000277542, RNU6-1021P, ZC3H13, EVI5L, GPX3, RNU6-244P, LINC01455, RNU6-1230P, AL355075.1, TMEM169, APRT, LOC124902827, AC104506.1, IL10RB,
RNU6-999P, CDHR3, LINC00847, ADIRF, BAX, AC022001.2, MYO7A, AC016257.1, MTCO2P20, DNAH8, MOCS1, AC051619.8, DDN, ENSG00000279443, SNAPC2, RNU7-1, CHORDC1, ENSG00000236008, LHX1, SDC1, AC008080.3, LINC02777, ENSG00000268889, ENSG00000235415, LOC102724594,
OTUB1, ENSG00000279852, RDM1P5, ATP6V1G2, LOC100287148, LINC01778, RNASE6, XIRP2, NOLC1, INPPL1, LCP2, FAM24B, CLTC, PRR29-AS1, ENSG00000234279, CKAP5, LGALS3, PRRC2C, AC074099.1, FBLIM1, AC062004.1, ENSG00000254853, IRAK2, ITFG2-AS1, ARPIN-AP3S2,
RAB11B, MIR4258, WDR88, LOC105369908, FGF12, HPCA, ERGIC3, CPEB1-AS1, MAN1B1, UMAD1, RNU5E-1, KNL1, ENSG00000267239, HMGN5, SPATC1, SCGB1D4, ENSG00000252574, ENSG00000225969, CENATAC, NMRK2, ENSG00000275634, PIP4P1, RN7SL169P, MATN2, SLC30A1,
TBC1D3P1-DHX40P1, FAM193B, RPL17P38, SLC6A6, WDR45, SLC35H1, GNAQ, AL359091.3, GABRB3, LARS1, CNOT1, ENSG00000255236, OR2W1-AS1, ZNF394, NID1, ADGRA2, PLPP4, ZNF471, GPR39, LY6S-AS1, ENSG00000259856, ENSG00000276680, PELATON, H2AC9P, ENSG00000266256,
ENSG00000278621, OXCT1, ARL15, VTRNA1-1, C5orf22, ENSG00000283138, GNAZ, GH1, PLEKHF1, USP15, REPS1, ZNF573, RABGGTA, PTPRC, IFRD2, IQCM, PIGB, GCN1, MROH5, FKBP4, GRID1, MIOS, ZNF641, AC116021.1, ENSG00000255432,
PRMT1, ENSG00000273154, DNAH12, DDX3X, TRAPPC3, LRRC28, BOLA3, MIB1, OTUB2, JPH3, ZDHHC21, SP140, USP38, AP003774.1, TOM1L1, BAAT, MIR4710, SNORD63, NFIX, KPNA1, LOC124900414, ENSG00000254310, FAF1, AC021755.3, LINC02541,
LINC02396, RN7SKP16, TCP11, NPEPPSP1, PPP1R3D, AC064836.3, KCNH1, STK32A, RN7SL665P, RPS21-DT, NOA1, ENSG00000168746, TWF2-DT, ARHGAP42-AS1, TMEM87B, AL035415.1, PCDHA10, ZNF436, LINC02931, ORC5, SREK1, AC040904.1, FOXN4, CPB2-AS1, IGHD4-17,
AOC2, NFKBID, GPANK1, SETX, SNX11, RNU7-60P, NLRC4, LOC124901619, CCDC137P1, LINC02809, ACOD1, CYB561A3, ENSG00000235280, UGT8, CBR4, DLX6, NIN, ENSG00000260706, MATCAP2, DUSP18, ARID4B, AC068492.1, AL137024.1, RNA5SP242, SMYD2,
CECR2, RPL38, MORN5, CPT2, AP000769.2, RAD21L1, CLPS, ENSG00000277444, UTP14A, MRPS31P5, TMEM63C, VPS9D1, NIPAL1, ENSG00000205464, CELF3, RPL13AP26, FAM86GP, MIR4434, MMP13, CP, GATA1, ENSG00000274594, PDLIM1, CCT8L1P, AKAP9,
AC009965.1, NEIL2, ADAMTS7, TRIM24, RASAL3, PLEK2, IMMP2L, AC108037.1, ZNF622, SHANK2, RBMX2, ERCC6L2, SEC22A, HSD17B11, MIR587, ANKRD53, ENSG00000272911, RTEL1, ZNF503-AS2, KCNIP2-AS1, VSIR, TRAF3, LOC124903670, SERPINA13P, LAMTOR3,
FMO9P, GAREM2, PANX2, ENSG00000283368, AC092279.1, ACTL7A, ALG13, RPS29P20, IGKV6D-21, MIR933, USP5, PFKM, ATP6AP2, OPHN1, ENSG00000246323, ENSG00000269151, ENSG00000266575, MTX3, SLC45A2, AC103724.3, RNA5SP40, AL592431.2, LIAT1, ENDOU, VPS45,
ENSG00000227959, NKX2-2, ASH1L, BCAN-AS2, TRBV12-2, UBR2, C9orf47, SUMO2P16, ENSG00000205534, EPHA3, ACO1, RAB21, TBC1D17, TAPBP, C3orf85, APLF, MIR4796, GMEB1, TMEM171, IZUMO2, NECAP2, JMJD7-PLA2G4B, YBX3, MIR26A1, TMEM266,
ATP6V1C2, FANCD2, ENSG00000223866, CYB5A, DNMBP, ENSG00000250980, AC133644.2, RPL12P8, CYP2A7P2, SEPTIN11, AC005523.2, ENSG00000263620, LOC105372165, TGM5, NFKBIL1, ENSG00000225402, HOXB3, LINC00347, ENSG00000237054, ENSG00000172014, RBP7, ZNF629, PARD6A, HIPK4, CSP2
